Organism: Mus musculus
Source: Enrichr library JASPAR PWM Mouse 2025
Set type: genes with a predicted binding motif of a transcription factor near the promoter
Resource: https://jaspar.elixir.no/

Genes (2498):
Slc25a5, Vwa3a, Gatm, Cst3, Pigt, Mrm3, Prdm13, LY6S, Rars2, Sh3d19, Cfap144, Ramac, Gpr180, Pxt1, Ackr3, Rexo4, Btbd18, Ckmt2, Col8a2, Mzf1, Lama4, Nphs1, Magea10, Nid1, Or4b1,
Bbs4, Chtf18, Abcd2, Il25, LRRC37A2, Cmc1, Rmdn2, Polr1d, Brca1, Ccn2, Cramp1, SPIN2B, Lcmt2, Apol7a, Scgb3a1, Ptk6, Pip5k1a, Crym, FAM47E-STBD1, Mccc1, Togaram1, Coq8b, Pi15, Dppa3, Ifih1,
Bmp5, Pycr2, Nmral1, VN1R4, Colgalt2, Klhdc9, YY1AP1, Foxred1, Neurl4, Mrpl15, Tesmin, Cacnb3, Abcb1b, Lpgat1, Phb1, KRTAP10-11, Tifa, Pemt, Lipt1, Masp2, Nsd3, Cd55, ZNF892, Zcchc7, Mrpl41,
6430548M08Rik, TCP10L, Zscan10, Cyyr1, Erbin, Gata3, Gzf1, Ca13, Irf8, Cyfip2, Mrpl34, Nudt11, Fbxo16, Maml3, Wdr3, Mmp13, M1ap, Wdr4, Naa35, Fyn, Spag16, Gstm2, Agtpbp1, Mipep, Slc25a17,
Nlrp4e, Angpt1, Ang, Taf1c, Myf5, Spata1, Galnt5, Cul1, Ptp4a1, Slc17a9, Fam131c, Gpnmb, Depdc7, Hddc2, Fmo3, Or5an1, Map1b, Tmc3, Fam3b, Harbi1, Tbc1d8b, Plcg2, OR56B4, Churc1, Hnrnpm,
Nr6a1, Enpp3, Tomm6, Gdpd1, Frmd7, Nebl, Ifit2, Efcab3, Mroh7, Alkal2, Shroom2, Serpinb10, Zswim9, OR5K2, Prdm10, OR7G2, Ttll9, Il1r1, Zap70, Tango6, Maob, Cdc25b, Or4d2, Itgam, Fancc,
Vrk3, Lrrc61, Mrpl10, Neil2, Nisch, Wfdc12, Lag3, Eif4e1b, Prdx1, Ppef2, Fam161a, Calr, Smpdl3a, Zscan2, Zfp512, Cfap221, Slc17a1, Jpt2, Blzf1, Eif4ebp1, Svs3a, Rxylt1, Amacr, Ndufaf1, Cep164,
Ahsa1, Pacrg, Trem1, Arrdc3, Acsl6, Cyth4, Irgm1, Jph2, Llgl1, Arl5b, Ddx6, Pla2g4a, Fam110a, Pabpc4l, Tlr6, B4galnt1, Rnf144b, Aass, Dscam, LOC112694756, Or52e5, C1qtnf4, Phc1, Acot1, Arg2,
ST20-MTHFS, Nherf1, Tmem174, Cd3e, Cdca4, Arl9, Ttf2, Akr1b10, Abhd4, Fbxo40, Man2a1, Cops2, Commd9, SSX4B, Tpo, Acsbg1, Snrnp48, Bpnt1, Wipf1, Gimd1, Or11h4, Elob, Pars2, Psme2, Cebpe,
Hnrnpa2b1, Cd209a, Arid3a, Tbcel, RGL4, LOC107987479, Fbln7, P2ry14, Gask1b, Or5d18, Cdkl3, Epm2aip1, Sar1b, Lrrc17, Bmp15, Mcfd2, Camkv, Bcl3, Dpp4, Rnf26, Ero1b, Elp6, Gpr26, ZNF395, Havcr1,
Adamts6, Jade1, Smim38, Slc25a21, Tbpl2, Ms4a5, Lrp12, Nek10, Tmem273, Nlrp12, ZNF561, Fpr2, Zfp488, Nfkb2, Nod2, Mpz, Cnga4, Dnajc10, Catspere1, Cd300ld, Nfxl1, Zbtb39, Sntg1, OR8G3, Tmem39a,
Cyb561d2, Ugt1a6a, Smdt1, Pomc, Snrpd2, Slc5a3, Hibadh, Vamp5, Als2cl, Or4p4, Slu7, Saxo1, Fam237b, Gabra6, Sez6l, Or51f1, DEFB136, Polr2m, Cfap210, Crygs, LPA, SLC22A9, Degs1, Ccdc85a, Obp2b,
Fbxl8, Urm1, Stard8, CKMT1B, Ift70b, Ociad2, Mageb5, Arfip2, Rhoq, Slco4c1, Snip1, Madcam1, Lhfpl7, STEAP1B, Taf4b, Kcnk18, Apoe, Ptprg, Vta1, Ppt1, Nicol1, Zfp346, Lrrc28, Ppp1r3c, Tekt5,
Phpt1, Uxt, EOLA2, Tpcn1, Cfap95, Pcdhb9, Pdlim3, Prss23, Styk1, Nelfb, Tmem235, Gpank1, Ifit3, Hdac9, Trim23, Nme2, Atrip, Nkx2-6, Slc4a10, Vpreb1a, Taf13, OR10AG1, Ankar, Eps8, Plppr5,
Rnf126, Ipmk, Ccin, Gdf11, Rbm12b1, Tceal6, Sike1, Fcer1g, Angel2, Nat8, Ccdc71l, Mns1, ZNF780A, Cytip, Cideb, Cldn17, Hao2, Sptbn5, Cd6, Ubp1, Tctn3, OR4C16, Arl14, Cma1, Pla2g12b,
Mpg, Hpse2, Atp6v0a4, Cd180, Kiss1, Tmem225, Fam13a, Gstz1, Acaa2, Coasy, Mcc, HBE1, Npy1r, Slc27a1, SPATA31F1, Tmem74b, Dclre1c, Tmem14a, Senp6, Galnt18, Praf2, Tnks2, Or9i1, Cish, Gata2,
Nubp2, Slc35f1, Washc5, Plscr1, Erh, Sgk3, Sptlc3, Gpr39, Cfap298, Pzp2, Elmo1, Mettl25, Tomm7, Gsdmc, Vat1, Pigh, Ccdc127, Spice1, Rgs8, Sdhaf3, Tsc22d4, Gdap2, Tmprss13, Leprot, Laptm4b,
Pnma5, Snapc1, Wnt6, Ntsr2, Abhd14a, Sectm1b, Tmem275, Diablo, Map3k6, Cgrrf1, Asxl1, Cbln2, Cyp1a2, LY75-CD302, Cyp27b1, Snx20, Ppp1r3b, Aoc1, Alas2, Tmub1, H2ap, Cbx5, Sf3b6, Srsf1, Pnisr,
Mybl1, Card11, Bcl11b, Ctxn2, Lmod1, Cd79b, Aldh1a3, Erc2, Sec24a, Plpp6, TAS2R3, Zfp775, Ncf2, Slc25a44, Cops3, Lgi1, Pcolce, Aamdc, PPP1R2C, Mtor, Polk, Gpbar1, Aifm1, Cxcr4, Oaz2,
Scyl3, Cldn7, Eif3e, Hhatl, Scgb3a2, Vps18, Nedd8, Or4e1, Lypd8, Dnah11, Ccdc93, Slc39a8, Gp1bb, Gnat1, Klc3, Tnfsf15, Mtfr2, Sugp2, Accsl, Or10ad1, PPP1R2B, Pi16, Syt4, Dnajc16, Tfdp2,
Cpsf7, Ciz1, Cacybp, Ifna7, Pcdha8, TAS2R13, Ckap2, Adam32, Crisp2, OR7G1, Or5d3, Prkch, Klrc1, Rasl11a, S1pr5, Plekhs1, Or6x1, Tars2, Nrbf2, Tcf20, Xrcc1, Mcm6, MS4A4E, Gng5, Glis2,
Bpifb6, Cryba4, Ankra2, OR2A1, Or56a3, Tma16, Psma3, Oxa1l, Akap9, Or8d2, Gtpbp3, SLC60A2, Ifnl2, Cd300lf, Bcap31, OR5AC2, Phospho2, Ldhal6b, Cope, Trh, Arfgap3, Ripor1, Abcc9, Sncaip, Ccdc90b,
Tmem35b, BUB1B-PAK6, Scg2, Or10z1, Mpp4, Zfp202, Atp13a1, Serpinb6a, Kng1, Smpd4, Dhdds, Crispld1, Krtap4-1, Cstf2, Pfdn1, Rd3, Bend5, Itsn2, Steap4, Tmem128, Micu3, Rbm27, Zp3, Or51f2, Slc48a1,
FTL, Rnft2, Col28a1, Ssb, Or2a14, Lpar6, St6gal2, Idh3b, Sec61g, Efcab10, Satl1, Fgb, Rasgrp4, Pgbd1, Taf11, Cstb, Dnajb7, Sema4b, Pclo, Traf5, Alyref, SERPINA3, Hamp, Lrrc49, Treml4,
Kdf1, Cdc7, Kdm5a, Dpy19l2, Zfp598, Klf14, Zfp580, Or5d14, Lcn10, OR8G5, Or1q1, Adh7, Pcdhgb5, Slc71a2, H2bc13, Magohb, Vdr, Snapin, Cd276, Rec114, Cpsf4l, Top6bl, Ivns1abp, Ogfrl1, Ldlr,
Phf5a, Rhbdl3, Mrpl54, Mtr, Tmem220, HLA-DMB, Nkx1-2, Ramp2, Slc22a6, Ogn, Crocc2, B2m, Polg2, Glt8d2, Acod1, ZNF623, Tac4, Pon2, Neu4, Ceacam20, CYP2A7, MMP23B, Ttll1, Hmx2, Ifi211,
Lipn, OR2T7, Nrl, Mllt6, Cybb, Rrn3, Rnf151, Gabrg1, Senp2, Zcchc3, Ttc32, Dnajc4, Lactbl1, Msmb, Pla2g4f, Zc3h12a, Dmap1, Txnrd1, Nutf2, Kcp, Phex, Lrig1, SERPINB1, Camk1, Rpn2,
Pmaip1, Tmem82, Hrh2, Dram2, Lsm8, Trim24, ZNF274, Mmp2, Acsm3, Gad1, Duox1, Tmem43, Aldh18a1, Tdo2, Ing3, Dlec1, Klf12, Map7, Rxfp4, Dusp5, Apof, Serpinb7, Mogat1, Tmem204, Plin4,
Srpx, Gzmb, Grn, CES3, ZNF384, Cd3d, Pcdha9, Agap1, Mydgf, Cers1, Hmgb4, Mab21l3, Gpkow, Slc68a1, Vwa5a, Or51b4, Ctsk, Vim, Pcbd1, Tmem59, TIMM23B, Gid8, H4C15, Slc9a4, Heatr3,
Nup43, Ppp1r21, Aatf, KRTAP4-3, Tbr1, SERPINA1, Stil, Bmp3, Usp9y, Fgf23, Il24, Got1l1, Polr2l, Dio2, Dyrk2, Tbc1d13, CES2, ZNF34, Cfap65, Vrk1, Lyl1, Asic5, Or51l1, Pla1a, Cars2,
Timd4, Or8b12, Rab33b, Nfib, Bco1, Sox1, Rabep2, Opn5, Utrn, Dennd2b, Usp32, Iqcj, Shprh, Or10g9, Pla2g12a, Creb3l2, Rpl7l1, Pcdha4, Eno1, Chgb, Treml2, Rbm4, Galnt17, Pxmp2, Ankrd53,
Prss54, Tmem72, Dsc3, Srpx2, Vhl, Serpina9, Kcnk6, Top3b, Hoxc10, Hint3, Pex7, Sgcg, Pgc, Fbxo17, REG1B, Srp54a, Pir, Mtcl3, Dennd6a, Setd2, Map2k6, Or56b2, Hyal2, Pibf1, Clk4,
Gpr108, Mtus1, Abt1, Sf1, Hp1bp3, Rasal3, Snap23, Ugt1a7c, Plxna2, Aldh1b1, Ephb6, Chia1, Uggt1, Fbxl4, Mroh2b, VN1R5, Gmpr2, Ambn, OR4X2, P2ry1, Bpifa1, Odf2l, Dcaf1, Gtf2f2, Celsr3,
Rab3c, Esrp1, Ndn, Obscn, OR5T2, Psmb6, L3mbtl1, Selenop, Dek, Snrk, Smim20, Trappc13, Cdr2l, Actg2, OR7E24, Hbq1a, Or52n2, Scpep1, Selplg, Trappc3, Thumpd2, Hoxb13, Srek1ip1, Atp2b4, Pitpnb,
Or6s1, Brip1, Taf7, CYP4F12, Wdr31, CNTNAP3C, Plekhg1, Il9, Klhl31, Kirrel1, Scn3a, Mettl9, Cxcl9, Pgap1, Itga11, Ccdc169, Arhgef38, ZNF845, Zfp239, Slc15a5, Ift20, Mfap3l, Potefam1, Zfp428, Gbp6,
Nt5e, Slc26a3, Myoc, Card6, Nmnat1, Slc8a1, Nfs1, Cdca7, Rimbp2, Apba3, Gltpd2, SERPINB3, Bdnf, Nap1l3, Lpp, Hscb, Wdr20, Fam81a, Pafah2, Ttc9c, Bcam, Serpini2, Plekha3, Gabpb1, Cbr3,
Pum2, Cdhr5, Nupr1, Acacb, Sft2d2, ZNF429, Sympk, Golt1b, Jtb, Ndufv3, Dis3, DEFB132, Sfxn4, Cldn25, Fbxo3, Bicra, Terf2ip, Smim44, Tacr1, Tsga13, Nif3l1, Trpv3, ZNF317, Fhl5, Tmt1a,
Dynlrb2, KRABD1, Tyr, St6galnac3, Nox3, Oas1b, Akap6, Sec22a, Paqr8, Pjvk, Esco2, Zbp1, TGIF2LY, Ankrd34c, Rnase13, Rbm45, Ciao2b, Cp, Slc61a1, Adgrg6, Smtnl1, Nipal2, Grb14, Zfp770, Ikzf5,
Srebf2, Tex13d, Ttll10, Ciita, Mybph, Socs3, Bclaf1, Ctso, Cacna2d3, Sstr4, ZNF286A, Rhebl1, Ankrd35, Gemin6, ZNG1F, Or2b11, Elf4, Gdpd3, St6galnac1, Fmo1, Cdc14a, Adam20, Mylk, Cnpy2, Gys2,
Prdm5, Thsd4, Arhgap1, Lhx8, Ndufb6, TCL1B, Zfp42, Rnaseh2c, Tns1, Trp53rkb, Armh3, Unc13c, Plp1, Naaladl2, Or51q1, Cimap1a, Apbb1, Ppil3, OR5M1, Hvcn1, Map9, Rarres2, Pou3f3, Atp11c, Gprasp2,
Akap14, Hoatz, Fgf16, Or3a1, Pcsk6, Pinlyp, Pfkfb2, Lgals3, Epb41l3, Dlc1, Polrmt, Nadsyn1, Ccdc182, Rps13, Crisp3, Frmpd4, Cdhr3, Pus10, Or5b21, Ggps1, Esr2, Gcdh, Isca1, Epha6, Recql,
Lair1, Gstp1, Habp4, ADH1B, Tmem45a, Arln, Scn4b, Fbxl19, Ca10, Kctd11, Slpi, Alpk1, Kcna7, Kars1, Pcdhga5, Klk12, Nek7, Or2y1, Tasp1, Samd13, Reg4, Gbp2, Gpr17, Ptgds, Ranbp17,
Parm1, Zfp414, Ager, Pycr1, Dedd, Utp15, Vps37b, Ada, AQP12B, Lsmem2, Exoc3, KRTAP13-3, Wnt8a, Ccdc54, Kcnab1, TAS2R10, Crabp1, Dhx34, Tmem167, Calb2, Antxrl, Ccdc196, Xiap, Mrpl30, Selenbp1,
Spam1, Mss51, Snf8, Ube2s, Zfp382, Trub2, Hsd17b4, Lefty1, Ndufc1, Tmem9, Gpr4, Chmp2b, Hars1, Osgin2, Or1n2, C1qtnf5, Eml4, Ankfn1, Ccnh, Socs6, PRAMEF7, Rbms2, Eri3, Gnb2, Tafa2,
Kcnk7, Spag6, Gls2, Tfec, Riok1, Plac1, OR5A2, ANXA8L1, FAM9B, Specc1, Or9a2, Sec22c, Pipox, Pmepa1, Tspan2, Arhgef2, Ly9, Dennd3, Abhd17b, Tnfaip1, Il22ra2, Fam240b, Tmem140, Rps2, OR7D4,
Sec11c, Ccdc18, Pcdha3, Men1, Ccdc47, Cpne2, Trmu, Uqcrh, Or10a3, Tmprss7, Or5k3, H2ax, Tmem260, B3gnt4, Ppp1r14d, Cimip2b, Ribc1, Smim22, Lrrc55, Mpv17, Rhbdd1, Vwc2, Opcml, Ccdc73, Nanos2,
Apmap, Snd1, Stc1, Kcnh8, Ankrd37, Lpo, Dhrs7, Mamdc4, Or52n5, DYNLT2, Scaf1, Psmb7, Prkag2, Pom121l12, Pnkd, Rsph9, Izumo1, Entpd1, Acad10, Trim43b, Shmt2, R3hdm1, Chodl, Thop1, Or51g1,
Matn4, Acan, Prelid3a, Snapc5, Uri1, Smpd3, CHURC1-FNTB, Ccl7, Misp3, Spon2, Ccdc195, Tubgcp3, Msra, Itga6, OR51V1, Cuedc1, Gm527, Tenm4, Or6c2, Crebrf, Tas2r146-ps1, Kdelr2, Agpat4, Dpep2, Rnaseh1,
Tmem86b, H2bc14, Edrf1, Or10a2, Itih4, Tnni3, Ccer2, Mapre2, Zkscan2, Gria2, Spaar, ZNF266, Zscan25, Tshb, Hoxb4, Klhdc7a, Sfi1, Krt84, Mei4, Cables1, Eepd1, Hoxb2, Cel, Pi4kb, Gc, Gba1,
Pkd1l1, Ccdc191, Or5m11, Slc25a37, Arvcf, Ndufa1, Micu1, Cldn12, OR7G3, Ccdc178, ALPP, FKBP1C, Aph1b, OR4A16, UTP14C, Rpgr, Mlxipl, Olig2, SLCO6A1, Cpne8, F3, Mrgprg, Nars2, Pmel, Rnase12,
Cntn2, Pwwp2a, Spef2, CYP2J2, Rhag, Or8d1, Rhobtb1, Mpped2, Rnasel, Sh3tc2, Ankrd22, Slc26a7, Eif2d, Smpd1, Ankmy1, Ahcy, Pcdhb5, Stk36, Cfi, C1ra, Vps50, Glipr1l1, Tspan31, Or4f17, Slc4a9,
Csf2rb, Gjb1, Castor2, Lrriq1, Ddx52, Gnai3, KRT6C, H2al3, Irf2, Pex26, Utp23, Gpr20, Teddm1a, Adam18, Enox2, Snx9, Clptm1l, Qpctl, Tigd2, Mapre3, Ferd3l, Rrp7a, Itgax, Mettl26, Cd72,
Bmf, Adra1a, Shcbp1l, OR8K5, Mettl16, Dennd4b, Agxt, Slc6a12, Artn, Dennd11, Mdn1, Klf1, Tmem119, Vangl2, Eif4a3, CRIPTO3, Camk2a, Aldh3b2, Jak3, Crybg3, Nprl2, Ddx56, Ssmem1, Rnps1, Exoc1,
Hdx, Prdx5, Cx3cr1, Klk1, Exoc6, Gpr34, Coq3, Timm10b, Rp9, Miga2, Adcy4, Bdkrb2, Or1n1, Gstm1, Rap2c, OR8H3, Snrnp200, Aspm, Mogat2, Dctn4, Enpp5, Ppp2r5b, Sult2b1, Ubxn4, Pick1,
Cd226, Ripply1, Or52r1, Fosb, Pdzk1ip1, OR5P3, Gata6, Psmd5, Cep15, Adam9, Or56b1, Nxf3, Gmnc, Atoh7, Or9g4, Sepsecs, Rbmxl1, Chic1, Ctsg, Fibp, Gng11, Eif3j1, Homer3, Samhd1, Soat1,
Cntln, Defa6, Txn2, Or8b8, ERVFRD-1, Kcnt2, Nop58, Tefm, Slc15a2, Rbbp9, Cripto, Anxa11, Adgrl3, Cdk19, Gpr158, Sirt6, Mef2c, Prps1l1, Iba57, Or4c11, Wdr74, Nhlrc1, DNAH7, Ucma, Ier3,
Slain1, Or8b4, Nutm1, Arhgap36, Nnmt, Fhdc1, Mrps6, Zkscan14, Pim2, Lbx2, CLEC4C, Mccc2, Nxt2, Ucp3, Mrps34, Radx, OR7A17, Ano9, Slc30a8, Copz1, Ccnt1, Rpusd1, Prss2, Nol10, Tcp11l2,
Pdcl2, Cadm1, Bbs1, Brcc3, Gapdh, Uvrag, Gabarapl2, Tpx2, Prss8, Mkrn3, Bcl9, Il33, Morf4l2, Coxfa4, Klhl34, Eny2, Pde10a, Deaf1, Ccr1, SPATA31A1, Lzic, Ercc5, Tpgs1, Pprc1, DEFB103B,
Sdha, Mageb6-ps, H2bc4, Hc, Efhb, Parg, Ap3s2, Or10g3, Asb11, Crybb3, Cby3, Folh1, Hoxb6, MZT2B, Sall4, Or4l1, Hfe, Brinp3, Tmem278, Tmem184b, Chaf1a, Golga7, Bub1b, Nmi, Klhl28,
OR4C45, Slc6a13, Esrrb, Metap2, Crkl, RNF113A, Prorp, Hephl1, Aoah, INS, Fam120c, Mgat4c, Zmpste24, Lrg1, Cep290, Slc25a2, Tfpi2, Qrfpr, Srxn1, Alkbh8, Pdha1, Fgf5, Proser3, Slc28a2, Nrp1,
Pla2g2a, Spink13, FXYD6-FXYD2, Catsperz, Rwdd4a, Icam1, Cox15, Tekt4, Eef2k, Cmtm8, GGTLC1, Krtap5-2, Myo16, Cfb, Tgfbrap1, Zdhhc22, Cfap161, Pik3r5, Nox4, Dpcd, Ccs, Nrbp1, Lime1, Dcps, Serpina10,
Slc9a2, Ndel1, Klhl21, Pter, Csn1s1, Inf2, Gpatch4, Leap2, Prickle2, CLDN34, REG1A, Pkd1l2, Glt1d1, Mturn, Fbn1, Zfp24, Kcna1, Tmem71, Ms4a18, Mycbp2, Klhl26, Scn2b, Psmb10, FCGR2C, Zw10,
Selenot, Wdhd1, Gdi1, Cd36, Taar1, TAS2R14, Ccdc28b, Gabrq, Prickle3, KIAA0825, Hsd17b14, Kcna4, Dmtf1, Gfral, Krt12, Exosc2, Sycp3, Ncoa3, Mrpl13, Ccl27a, Naa80, Ttc28, Sumo2, Add2, Lrrn1,
Tmem59l, Ptprb, Or8b3, OR14C36, Ndc1, Tmem45b, Wdr83os, Cimip6, Riok3, Pdzd2, Msantd1, Otud6a, Soat2, Prl, Dda1, Rad52, Rnf7, Smc3, Pcdhgc5, Usp37, Psmd4, Slc7a9, Elavl4, Nqo2, Pof1b,
Scn4a, Loxhd1, Amer1, Hmbs, OR2T5, Gdpd4, Il17f, SLFN12L, Ssu2, Dnah2, Rbfa, CCL23, Nr1i3, Nsmce2, Tatdn3, Cers6, Or4c15, Prim1, Zc3h7b, Rplp1, Chchd4, Cox14, Pex6, Zkscan6, Psmd3,
Mdfic, C8b, Ddc, PWWP4, Atp5f1a, Or6c76, Vps33a, Tnfaip6, Ift140, Cxcl14, Efcab14, Atf7ip2, Cisd3, Ccdc167, KRTAP4-5, Zfp366, Xaf1, Lmnb1, Zpld1, Mtrf1l, Lamtor4, Ube2v2, Or2ag2, Or4c12, Galntl6,
Mlh1, Or2at4, Ccdc82, Cox7a2, Hdac4, MS4A6A, Klk4, Aurkaip1, Map4k2, Trim54, Gjb3, Hsdl2, Dennd4a, Lmtk3, Or2h1, Fstl5, Grpr, Rhbdl1, Rgn, Adamts8, Clec2d, Tmed5, HBA2, Irf1, Dab2ip,
Myo3b, Tada2a, Gngt2, Etnk2, Robo1, Adam28, Mrpl24, Orc3, SLCO1A2, Lrif1, N4bp2l2, Mrpl33, Itm2a, Pcdhb4, KRTAP4-12, Ca5b, Apoc2, Pik3r4, Abi2, Ccdc157, Tgm3, Qrfp, Il17d, Kansl1, Fam111a,
CST9L, Alg8, CYP3A5, Ednra, ZNF45, CALML5, Slc7a13, Rbck1, Trpm5, Hgh1, Tspan8, Arl2bp, Clpp, OR1I1, Adam29, Slc9c1, RNASET2, Syt12, Slc25a20, Aadacl4, Mad2l1bp, Dnajc2, Ttyh3, Ascl4, Pdzrn4,
Spata16, SLCO1B1, Rnf112, Adck1, Spock3, Cd302, Vps25, Myadm, Irf3, CCL21, Smarce1, SGO2, Or52a5, Tyw2, Slit3, Tspan6, Dsg1a, Ccr6, Cops8, Niban1, OR5K4, Prmt5, Tns2, Saa4, Rps7,
Ipcef1, Slc7a11, Nfilz, Rnf223, Arid1a, Sf3a1, DEFB113, Oxnad1, Mrps5, Ctnnd2, Foxn3, Kl, Nrip2, Fam50b, Usp11, Bcl6, Fanci, Gfi1b, Lyst, Zfpm1, Ucn2, Gal3st4, Ndufa2, Ech1, KHDC1L,
Naga, Atp10a, Magel2, Spocd1, Or8k3, Adam17, Uchl1, Syne1, Chst4, Elfn1, Ivd, Tfap2a, KIAA2012, Dcx, Mall, E2f4, Tmem209, Colec12, Cxxc5, PRR23B, Cngb1, Gfra1, Id2, Cst11, Lifr,
Klkb1, Ess2, Natd1, Dipk1c, Kpna2, Hif3a, Fmo4, Pip4p2, Scart1, Chadl, Or4d10, Or4d11, Cops4, Fis1, Entpd4, Apex2, Agps, Phlda1, Abhd14b, Smco2, Ccdc66, ZNF724, Usp5, OR1A2, Sigirr,
Trex1, Ubl7, ZNF763, Il27ra, Aldob, Prok1, Tmem69, Sypl2, Itpa, RBMY1D, Cip2a, Fam20a, Tspan1, Gk2, Trim15, Ptgdr, Cnot6l, Adam30, NLRP2B, ZNF582, Ddn, Arl4d, Cfp, Cdc16, Creb3l4,
CTAG1B, Dcdc2a, Cdon, Xkr9, Ftcd, Col9a2, Mindy4, Klhl42, Rph3al, Spint1, Smc1a, Klrb1, Calml4, Nme9, Gga2, Pcdhb12, Lnx2, Vps41, Sack1c, Arpp19, Zfp112, Slc25a27, Or10x1, Msantd5, Cdca3,
Fzr1, Tmem115, Slc16a5, Ino80c, Cep97, Flt3l, Pla2g3, Gbp4, Ctsc, Cd200r1, Phlpp2, Akip1, Pcdhga12, D630045J12Rik, Tceanc2, Or4c3, Spink1, Gnrh1, Or52n4, Olig3, Rps16, Slc22a3, Mical2, Map3k14, Hpx,
Ldb2, Cited4, Dmac2, Parp1, H2BC5, Rlig1, Abracl, Tbx15, Or10a4, Ptger3, Knl1, Jkamp, Notch3, Prkn, RNASE7, Hnf4g, Or51b6, Dnase1l1, Ifi35, Commd7, Serpina12, Ift56, Cwc22, Capn10, Glyat,
Ctss, Arhgap19, Tigd4, Armc8, Ppy, ZNF233, Clcn7, Lamtor3, Erbb4, Dhcr7, Csta1, Lmnb2, Herc4, Cfdp1, Htr3a, Wdcp, Fam174a, Sdcbp2, Kyat3, Mgarp, Pigr, Pigp, Glod4, Eef1akmt1, Adgrg7,
Stx2, SFTPA2, Igbp1, Mitd1, ZNF383, Ly6k, Mmachc, OR5T3, Wdr70, Clec4n, KIR2DL4, Dtna, Pola2, Mrps17, Rassf10, Mbnl2, Nkg7, Stard3, Spmip5, OR14A2, Phf11, Acot9, Sephs1, Smlr1, Cd46,
Csnk1g3, Pip4p1, ZNF454, Bst2, Gpr141, Gsg1l2, Clec9a, Klk6, Or1s2, Tnfrsf11a, Nwd2, Ccl2, Cutc, Ehmt2, Yipf6, Adck5, Hint2, Phyhd1, Mbd3l1, Npas1, Catsperg2, Sptbn2, LILRB5, Slc18b1, Dnai3,
Atg4a, Hnrnpl, Ovch2, Cnbd2, Txlnb, Hmga1, Csf1r, Mybpc1, F13b, Prrg2, Zfp148, Hyal3, Hspb6, Mx1, Acsm1, Clec10a, TRIM22, Pcdhga6, Dph7, Dok4, Eci2, Dpp10, Iapp, Cept1, Rdh14,
Ocstamp, Spata31g1, ZNF510, Zfp1, Polr2f, Ppfia2, C1s1, Urad, Or10q1, Zfp212, Cdk5rap1, Mpeg1, Xrcc4, Fanca, Tmco2, Or4d6, Pdcd4, Agr3, Gata1, Spop, Hook2, Ermard, Stx19, Or5i1, Trim5,
Tmem268, Alkbh2, Rcsd1, Ddx17, Trpm3, Tfr2, Ank2, Cbr1, Oas2, Sltm, OR5P2, Adra1b, Trim50, TRIM6-TRIM34, Fam3d, Sack1g, Perm1, Rgs3, Rnf215, Cped1, Ffar3, Slc6a9, Pkd1l3, Ckm, Bpifa3,
Ilkap, Rtl8c, Zfp92, Hltf, OR10H2, Sap30bp, Ctdsp2, Dlg5, Arpc1b, Gpx8, Zbtb34, Stmnd1, Ldb3, Ufc1, Dand5, Bmal1, Dph3, Cdh17, Tbk1, Gal3st3, Tnfrsf1b, Cylc1, Ogfr, Ptges2, Tinagl1,
Oxgr1, Tlr1, OR4C46, Dnal1, Tollip, ZNF747, Fbp1, Unc13d, Hoxb1, Smc4, Slc38a9, Pank3, Fhip1b, Pigu, Mphosph8, Golt1a, Tmx2, Zfp128, Gramd2b, Aurka, LOC124905743, Fxyd4, Lrig3, Ghsr, Lce1m,
Arhgap9, Tti2, Lrrc41, SPINK9, Dnmt3l, Poll, Slc25a23, Atp6v0a1, Gpn1, Ruvbl2, Cage1, Adamts17, Cdh20, Lin28a, Cckar, Garem1, Nat10, Hoxc6, Fignl1, Pglyrp3, Vwce, Wdpcp, Casp12, Adcy8, Ttr,
Pcdhb11, Antxr2, Psmc6, Ube3d, Or14j1, Cert1, Pcare, Id1, Mug2, Pygb, Hdac3, Nsmf, Slc30a2, Fbxl12, Nppc, Homez, Ccl11, Romo1, Styx, Ikzf2, Socs4, Aldoc, Rnf2, Fem1c, Tex29,
Pou2af2, Mrpl40, Pcdha1, Scnn1b, Slc35b4, Krt5, Faap20, Spmip11, Rorc, Cnbd1, Pccb, Pgf, Klhdc4, Slf1, Osr2, Pcdhga2, Btbd17, Cimip4, Syt1, TAS2R60, OR2AK2, Dhrs7c, Casq2, Catsper1, OR5H15,
Plcb1, Ifrd2, Afm, Prm3, Slc19a1, Trappc11, Aars2, Atp1a2, Fam177a, Mrgprx1, Sppl2a, Kcnmb3, Slc7a4, Fcamr, Psmc2, Rnase1, Cd19, Hdac1, Smim26, Ehd3, Tacr3, Rint1, Edn2, Fkbp9, Csnk2a2,
Tecr, Tspan4, Rdh16, Vwa5b2, Tango2, Pdpk1, Dnaaf3, Eif1ax, Pmfbp1, Zkscan4, Plac8l1, Gorasp2, Cstf3, Secisbp2l, Dok2, Dynlt3, Pard3, Fam167b, Nans, Prr5, S100a9, Lhx4, Fbf1, Slc4a2, Pigg,
Ganc, Cntrl, Dux, Or5ap2, Laptm5, Fmr1, Myh9, MORC2, Dusp2, Lyn, Zfp462, KIF4A, Fam180a, Mog, Hkdc1, Dido1, Tafa3, Fhod1, Tmem80, Clpsl2, Atg13, Ccl8, Ift22, Slc25a15, Rgs18,
Or6c1, Tbc1d1, Thbs4, Shld3, Atoh1, Sftpd, Crb1, Kmt2d, Riox1, Rabggtb, Atp1b4, Elapor2, Etv6, Phyhip, Cer1, Dgka, Exoc2, Scg5, Zfp14, Zfp329, Gsdma, Akirin1, Sirpb1a, Tmprss11a, Ndufa3,
Slamf1, Hnrnpc, Or9k2, Gpr65, CYP4F8, Ern2, Gkn1, Tm6sf1, Otud1, Ercc3, Fam181b, Sult2a1, Or5b3, Slc4a8, ZNF282, Or56a4, Sufu, Sumf1, Dclk1, Rimklb, Slc4a5, Ankrd34a, Hoxd11, Mtbp, Exosc4,
Mrps11, Slc6a19, Il11ra1, Ccm2, Vma12, Mrpl39, Slc51b, Hhipl1, Clec1b, Garin1b, Haus1, Tgds, Mdh1, Ces1g, Psma5, Tex101, Brms1l, Vsig2, Nprl3, Vav3, Dcstamp, Dad1, Qrich1, Cpb1, Ddx49,
Pdk3, Fer, Nedd4l, Tsnaxip1, FAM90A19, Mrpl53, Il18, Or5ar1, As3mt, Cbx1, Enthd1, Hsd3b1, Cabs1, CDY2A, Gatb, Ap2b1, Tmem87a, Sox9, Prkcg, Fer1l5, Timp3, Lrrfip1, Poldip2, GNG5B, Rybp,
2510039O18Rik, Lrcol1, Tmem255b, Rsf1, Aptx, Gask1a, Ints4, SUPT20HL2, Ppp4r3c1, Ppp4c, Vipas39, Nhlh1, Cilp2, Marchf1, Dhx35, Gprc6a, Mknk2, Cmtm3, ZNF248, Ear3, Pcdha11, Lrrn4cl, Ccdc87, Serpinb9, Myh8,
Slc44a3, Lingo2, Cubn, Slc38a1, Gale, Ccdc71, Gprin1, H1f3, Tanc1, Hmgxb4, Fbxw9, Mien1, Cdc5l, Zfp354a, Gpr82, Bdh1, Adipoq, Svopl, Or6c70, Ca6, Pomgnt2, Pdcd7, Csrp1, Dmgdh, Sec23b,
Tmtc3, Cyb561d1, Rpl35, Serpina1f, Thoc2, Pla2g4d, Cxcr2, Elovl1, Mamdc2, Guca2b, Otog, Cnot6, ZNF878, Pygl, Muc5b, Cdh12, Zfp146, Dynll1, Pde6g, Cd40lg, Zfp661, Npy2r, Capstert, Ppa1, Polr3d,
OR4C6, Pxdn, Ceacam19, Or5al1, Cuta, Il10rb, Atp8b4, Spink8, Dhx40, Prnp, Rps19bp1, Pex14, H2bc11, Dzip3, Nectin4, Lypd2, Pcp4l1, Znhit3, Chst10, Vmo1, Prrc2c, Ppil2, SPDYE21, Tmem61, Pax4,
Cd300c, Nip7, Or6k3, Mlh3, Tradd, Or9q1, Trmo, Pheta2, Abca8b, Postn, Sstr1, Tulp2, Hepacam2, Rangap1, OR5F1, Ncbp3, Pth1r, Eng, Enox1, Epb41l2, Fbxo48, Cib1

Set: STAT5A::STAT5B
